Organism: Homo sapiens
Source: MSigDB 2026.2.Hs, GO biological process

Members (12):
ADK, RRM1, DUT, LINC03106, RRM2, TYMS, SHMT1, TK2, DCK, TK1, DGUOK, DCTD

Gene set: GOBP_DEOXYRIBONUCLEOSIDE_MONOPHOSPHATE_BIOSYNTHETIC_PROCESS
deoxyribonucleoside monophosphate biosynthetic process
Exact source: GO:0009157
